COG complex
Dictyostelium discoideum, Gene Ontology annotations

A multisubunit tethering complex of the CATCHR family (complexes associated with tethering containing helical rods) that has a role in tethering vesicles to the Golgi prior to fusion. Composed of 8 subunits COG1-8.

Identifier: GO:0017119
Synonyms: conserved oligomeric Golgi complex; Golgi transport complex
Parent terms: is a vesicle tethering complex; part of Golgi apparatus
Aspect: cellular component
Evidence codes: IBA biological aspect of ancestor; IEA electronic annotation

Genes annotated directly (1):
- cog1 (oligomeric Golgi complex component): part of, IEA

Genes annotated directly: part of, IBA (4):
- DDB_G0293106 (hypothetical protein)
- cog3 (Sec34-like family protein)
- cog4 (oligomeric Golgi complex component)
- cog2 (oligomeric Golgi complex component)

Genes annotated directly: part of, IEA; IBA (4):
- cog5 (oligomeric Golgi complex component)
- cog7 (oligomeric Golgi complex component)
- cog6 (oligomeric Golgi complex component)
- DDB_G0271388 (Dor1-like protein)
